GO term: glycogen catabolic process
Species: Rattus norvegicus
Database: Gene Ontology annotations
Description: The chemical reactions and pathways resulting in the breakdown of glycogen, a polydisperse, highly branched glucan composed of chains of D-glucose residues.
Identifier: GO:0005980
Synonyms: glycogen breakdown; glycogen catabolism; glycogen degradation; glycogenolysis
Parent terms: is a glycogen metabolic process; is a glucan catabolic process
Child terms with annotated genes: glycophagy (11)
Aspect: biological process
Evidence codes: IBA biological aspect of ancestor; IDA direct assay; IEA electronic annotation; IMP mutant phenotype; ISO sequence orthology; ISS sequence or structural similarity

Genes annotated directly (11):
- Pygl (glycogen phosphorylase L): involved in, IDA PMID:114169; IDA PMID:15152027; IDA PMID:6449198; IBA; 2 more
- Pygm (glycogen phosphorylase, muscle associated): acts upstream of or within, ISO | involved in, IDA PMID:10572943; IDA PMID:11071367; IDA PMID:11692172; IDA PMID:14674711; 4 more
- Pgm1 (phosphoglucomutase 1): acts upstream of or within, ISO
- Pygb (glycogen phosphorylase B): involved in, IDA PMID:10634496; IDA PMID:11071367; IDA PMID:16226229; IBA; 2 more
- Adrb1 (adrenoceptor beta 1): involved in, IDA PMID:17911346
- Phka1 (phosphorylase kinase regulatory subunit alpha 1): involved in, ISO
- Pfkm (phosphofructokinase, muscle): acts upstream of or within, ISO
- Gaa (alpha glucosidase): acts upstream of or within, ISO | involved in, IMP PMID:2193931; IDA PMID:8710802; IBA; IEA; 1 more
- Agl (amylo-alpha-1,6-glucosidase and 4-alpha-glucanotransferase): involved in, IMP PMID:11766064; IDA PMID:15180797; IDA PMID:6449198; IMP PMID:9281456; 3 more
- G6pc1 (glucose-6-phosphatase catalytic subunit 1): acts upstream of or within, ISO
- Stbd1 (starch binding domain 1): involved in, ISS; IEA; ISO

Genes annotated directly: involved in, IEA; ISO (4):
- Phkb (phosphorylase kinase regulatory subunit beta)
- Phkg1 (phosphorylase kinase catalytic subunit gamma 1)
- Pgm2 (phosphoglucomutase 2)
- Phkg2 (phosphorylase kinase catalytic subunit gamma 2)

Further genes annotated to more specific terms (9):
- Atg2b (autophagy related 2B)
- Wdr45 (WD repeat domain 45)
- Gabarapl1 (GABA type A receptor associated protein like 1)
- Rb1cc1 (RB1-inducible coiled-coil 1)
- Wipi2 (WD repeat domain, phosphoinositide interacting 2)
- Wipi1 (WD repeat domain, phosphoinositide interacting 1)
- Atg2a (autophagy related 2A)
- Atg12 (autophagy related 12)
- Atg3 (autophagy related 3)
